Set: regulation of exocytosis (GO:0017157)
Species: Caenorhabditis elegans
Database: WormEnrichr library GO Biological Process AutoRIF Predicted zscore
Set type: genes predicted for the term from their co-expression with genes already linked to it

Genes (200):
abts-3, acy-2, aex-3, amt-3, apt-9, arcp-1, arrd-17, bug-1, C03H5.6, C29H12.6, cab-1, cah-2, cah-6, cal-4, ccb-1, cdka-1, ceh-17, ceh-24, cest-19, cfi-1, cha-1, cho-1, ckr-1, ckr-2, clh-2,
clip-1, cmk-1, cpna-4, cpna-5, cpx-2, crf-1, D1005.6, daf-37, daf-5, dgk-1, dgk-3, dgk-5, DH11.5, dmsr-5, dmsr-6, dmsr-8, dop-1, dop-2, dop-5, drn-1, dyn-1, eat-4, egl-2, egl-21, egl-47,
F10E7.9, F14B6.2, F19C6.3, F20A1.4, F25E5.16, F28E10.1, F32B5.7, F54C9.7, F54E4.3, F54G2.1, fbxa-152, fbxa-222, flp-1, fmil-1, frm-8, frpr-9, gar-1, gar-2, gbb-1, gbb-2, glb-23, glb-25, glc-3, glr-3, glr-5,
gpa-7, gpcp-1, H01G02.3, H10E21.5, ida-1, ilcr-1, inx-1, jip-1, jnk-1, K05F1.6, kcnl-1, kvs-3, lad-2, lgc-39, lgc-46, lgc-56, lgc-58, lge-1, lron-14, M03C11.1, madd-4, mapk-15, marc-5, mfsd-6, mgl-3,
mpz-1, nanp-1, nca-2, ncx-4, ndrr-2, nep-11, nep-21, nhr-1, nhr-157, nlp-18, nlp-8, npr-10, npr-16, npr-18, npr-2, npr-3, npr-7, nrsn-1, nrx-1, nssp-61, nssp-70, olrn-1, pde-1, pde-3, pdf-1,
pdfr-1, pghm-1, pitp-1, plc-1, pll-1, prhg-1, ptl-1, ptp-3, qui-1, R10F2.5, rab-3, rbf-1, rga-6, rgs-6, rhgf-1, rimb-1, rpy-1, sad-1, sbt-1, seb-3, sipa-1, slo-1, sng-1, snt-1, snt-3,
snt-4, sol-1, srsy-2, ssr-2, sta-1, sue-1, sul-2, syd-1, T13A10.2, T28D6.5, tag-180, tba-5, tbc-16, tbc-8, tom-1, trk-1, trp-2, twk-17, twk-2, twk-39, tyra-3, ubc-17, ubc-21, unc-1, unc-10,
unc-103, unc-104, unc-13, unc-14, unc-17, unc-18, unc-2, unc-25, unc-31, unc-41, unc-7, unc-77, unc-79, unc-80, unc-9, VM106R.1, W05H12.1, Y54G2A.26, Y73F8A.5, zag-1, ZC581.9, zig-5, ZK265.7, ZK287.1, ZK721.3
